Gene list: ASF1A
Species: Homo sapiens
Database: Harmonizome dataset Pathway Commons Protein-Protein Interactions
Description: anti-silencing function 1A histone chaperone. This gene encodes a member of the H3/H4 family of histone chaperone proteins and is similar to the anti-silencing function-1 gene in yeast. The protein is a key component of a histone donor complex that functions in nucleosome assembly. It interacts with histones H3 and H4, and functions together with a chromatin assembly factor during DNA replication and repair. [provided by RefSeq, Jul 2008] (NCBI Entrez Gene Database, 25842)
Link: http://www.ncbi.nlm.nih.gov/gene/25842
Set type: interacting protein
Association: protein-protein associations from low-throughput or high-throughput protein-protein interaction data
Measurement: association by data aggregation

Genes (762):
A1CF, ABCF1, ABL1, ABT1, ACLY, ACOT9, ACTR1A, ADD1, ADD3, AIFM1, AIMP1, AIMP2, AKAP8, ALKBH2, ALYREF, ANAPC10, ANXA2, AP2A1, AP2B1, AP2M1, AP3B1, APEX1, API5, APTX, ARCN1,
ARHGEF2, ARID3A, ARID3B, ARL1, ARL8B, ARRB1, ASCC2, ASCC3, ASF1B, ASH2L, ASPH, ATF2, ATIC, AUH, BACH1, BANF1, BCAS2, BCL7C, BCLAF1, BET1, BTRC, BUD23, BYSL, C19orf53, C1orf35,
CAD, CAMSAP3, CAPRIN1, CBX5, CCAR1, CCDC124, CCDC59, CCDC86, CCT2, CCT3, CCT4, CCT5, CCT6A, CCT7, CDAN1, CDC23, CDC42, CDC5L, CDK2, CELF2, CENPV, CEP55, CFL1, CHAF1A, CHAF1B,
CHCHD1, CHEK2, CIRBP, CKAP5, CLASP1, CLPB, CMAS, CNBP, CNOT12, CNP, COA5, COBLL1, COL1A1, COX5B, CPSF1, CPSF2, CPSF3, CPSF6, CPSF7, CSDE1, CSE1L, CSNK1A1, CSNK2B, CTCF, CTNND1,
CTPS1, CUL1, CUL2, CWF19L1, DARS1, DAXX, DAZAP1, DBR1, DDB1, DDB2, DDX1, DDX17, DDX18, DDX21, DDX39B, DDX3X, DDX3Y, DDX42, DDX46, DDX47, DDX5, DDX54, DDX55, DDX6, DECR1,
DES, DHRS2, DHX15, DHX16, DHX38, DHX9, DIS3, DIS3L2, DKC1, DNAH1, DNAJA2, DNAJC9, DPY30, DR1, DRAP1, DRG1, DTYMK, DUS3L, DYNLL2, EEF1E1, EFTUD2, EHHADH, EIF2S1, EIF2S2, EIF2S3,
EIF3A, EIF3B, EIF3C, EIF3D, EIF3E, EIF3F, EIF3G, EIF3I, EIF3L, EIF3M, EIF4A1, EIF4B, EIF4E, EIF4G1, EIF4H, EIF5B, ELAVL1, EMG1, EML4, EP400, EPB41, EPB41L2, EPB41L5, EPRS1, ERH,
ERI1, ESF1, ESR1, ESS2, EWSR1, EXOSC1, EXOSC10, EXOSC2, EXOSC4, EXOSC5, EXOSC6, EXOSC7, EXOSC9, FARP1, FASTKD2, FBL, FEN1, FHOD1, FIP1L1, FIS1, FKBP14, FLYWCH1, FMR1, FN1, FOXK1,
FUBP1, FUS, FXR1, G3BP1, G3BP2, GAR1, GATAD2A, GCN1, GEMIN5, GFAP, GIPC1, GNL3L, GPKOW, GRB7, GRWD1, GSTP1, GTF2B, GTF2E1, GTF2E2, GTF2I, GTPBP1, GTPBP10, GTPBP4, GTSE1, GUF1,
H1-0, H1-10, H1-2, H1-3, H1-4, H1-5, H2AC4, H2BC13, H3-3A, H3-4, H3C2, H4C6, HADHA, HADHB, HARS1, HARS2, HAT1, HDLBP, HEXIM1, HEXIM2, HEY1, HIKESHI, HIRA, HKDC1, HMGA1,
HMGA2, HMGB1, HMGB2, HMGB3, HMMR, HNF4A, HNRNPA0, HNRNPA1, HNRNPA2B1, HNRNPA3, HNRNPAB, HNRNPC, HNRNPD, HNRNPDL, HNRNPF, HNRNPH1, HNRNPH3, HNRNPK, HNRNPL, HNRNPLL, HNRNPM, HNRNPR, HNRNPU, HNRNPUL2, HOXA9,
HOXB9, HOXC8, HOXC9, HP1BP3, HS2ST1, HSDL2, HSP90AA1, HSPA1B, HSPA8, HSPA9, HTATIP2, IARS1, IER3IP1, IGF2BP1, IGF2BP2, IGF2BP3, IK, ILF2, ILF3, IMP3, IMPDH2, IPO4, IPO5, KARS1, KCNAB1,
KCNAB2, KHDRBS1, KHSRP, KIF2A, KIFC1, KLF16, KPNA2, KPNB1, LAD1, LARP1, LARP1B, LARP4B, LARS1, LDHA, LDHB, LENG1, LIG3, LIN28B, LMNB1, LONP1, LRPPRC, LRRC47, LRRC59, LSM1, LSM14A,
LSM14B, LSM2, LSM3, LSM6, LSM7, LUC7L, LUC7L2, LUC7L3, LYZ, MAP4, MAP4K4, MAP7D2, MARCKS, MARCKSL1, MARK2, MARS1, MATR3, MAZ, MCM2, MCM3, MCM4, MCM5, MCM6, MCM7, ME2,
MED30, MED8, METTL1, METTL17, MGME1, MGMT, MICU1, MKI67, MMS22L, MOGS, MORF4L2, MPG, MPHOSPH10, MPO, MRM1, MRPS12, MRPS2, MRPS23, MRPS9, MSANTD4, MSH2, MSH3, MSH6, MSI2, MSX1,
MTDH, MTREX, MYBBP1A, MYH10, MYL12A, MYL6, MZT2B, NAA38, NACA, NARS1, NARS2, NASP, NCOR1, NEFM, NELFA, NELFB, NELFCD, NFATC2IP, NME1, NME2, NMT1, NOA1, NOB1, NOC4L, NOLC1,
NONO, NOP16, NOP56, NOP9, NPLOC4, NPM1, NSUN2, NUCLEOLIN, NUDT16, NUDT21, NUP155, NUP50, NUSAP1, NXF1, P4HB, PABPC1, PABPC4, PABPN1, PAFAH1B2, PARP1, PARP2, PBXIP1, PCBP1, PCBP2, PDCD6,
PDCD7, PDF, PECR, PEG10, PEG3, PES1, PGD, PIP4K2A, PLK1, PLOD1, PLS3, PML, PNKP, PNO1, POLB, POLD1, POLD2, POLD3, POLG, POLG2, POLR1C, POLR2A, POLR2B, POLR2C, POLR2E,
POLR2H, POLR3A, POLR3B, POLR3C, POLR3D, POLR3E, POLR3F, POLRMT, POP1, POP4, POP5, PPIL1, PPP1CA, PPP1R10, PRC1, PRKCI, PRKDC, PRMT1, PRP4K, PRPF19, PRPF31, PRPF6, PRPF8, PRRC2A, PSIP1,
PSPC1, PTBP1, PTBP3, PUF60, PUS1, PUS7, QARS, RAB10, RAB1A, RAB23, RAB8B, RABAC1, RAC3, RAE1, RAMAC, RAN, RARS1, RASAL3, RB1, RBBP4, RBBP7, RBFOX2, RBM10, RBM12, RBM14,
RBM15, RBM19, RBM27, RBM3, RBM39, RBM42, RBMX, RCBTB1, RCC1, RECQL, RER1, RFC1, RFC2, RFC3, RFC4, RFC5, RNASEH1, RNMT, RNPC3, RPA1, RPA2, RPA3, RPL10, RPL11, RPL15,
RPL17, RPL18, RPL19, RPL22, RPL23, RPL23A, RPL24, RPL26, RPL26L1, RPL27A, RPL3, RPL30, RPL31, RPL35, RPL35A, RPL36A, RPL37, RPL38, RPL5, RPL6, RPL7A, RPL8, RPLP2, RPN1, RPP30,
RPP38, RPRD1A, RPS10, RPS11, RPS12, RPS13, RPS14, RPS15, RPS15A, RPS17, RPS18, RPS19BP1, RPS2, RPS21, RPS23, RPS24, RPS25, RPS26, RPS27, RPS28, RPS29, RPS3, RPS3A, RPS4X, RPS4Y1,
RPS4Y2, RPS6, RPS7, RPS8, RPS9, RPSA, RRP12, RSL1D1, RTCA, RTCB, RTRAF, RUVBL1, RXRB, SACK1D, SARS1, SART1, SATB1, SCAF11, SCAF4, SDAD1, SEC16A, SEC24B, SEC31B, SEPTIN9, SERBP1,
SERPINE1, SETDB1, SF3A1, SF3A3, SF3B1, SF3B2, SF3B3, SF3B5, SFPQ, SGPL1, SKA3, SLC25A3, SLC25A5, SLIRP, SMARCA5, SMARCAL1, SMARCB1, SMARCC1, SMU1, SMURF2, SNAP29, SND1, SNRNP200, SNRNP35, SNRNP70,
SNRPA, SNRPA1, SNRPB2, SNRPC, SNRPD1, SNRPD2, SNRPD3, SNRPE, SNX3, SPATS2L, SREK1, SRI, SRP14, SRP19, SRP9, SRPRA, SRRT, SRSF1, SRSF11, SRSF2, SRSF3, SRSF4, SRSF5, SRSF6, SRSF7,
SRSF9, SSB, SSBP1, SSRP1, ST13, STRAP, SUB1, SUGT1, SUPT16H, SUPT5H, SUPV3L1, SYCP2, SYNCRIP, SYNE1, TAF1, TAF15, TARDBP, TARS2, TBL2, TCP1, TERF2, TF, TFAM, TFB2M, TFCP2,
TFPI, THAP11, THOC2, THRAP3, THUMPD1, TIA1, TIAL1, TIMM44, TJP1, TJP2, TLK1, TLK2, TMED10, TMEM214, TMPO, TNPO1, TNPO2, TNRC6C, TOE1, TONSL, TOP1, TOPBP1, TOX4, TP53, TP73,
TRA2B, TRIM25, TRIM28, TRIM33, TRIP11, TRMT112, TRMT2A, TRMT6, TRMT61A, TSLIG2, TSLIG3A, TSLIG3B, TSN, TSR1, TUBA1A, TUBA1C, TUBB, TXN, U2AF1, U2AF2, U2SURP, UBA52, UBAP2L, UBC, UBN1,
UBR7, UHRF1, UPF1, UPF2, USP10, USP39, USP7, VARS2, VAT1, VPS28, WDR41, WDR48, WDR6, XPA, XPO1, XPO5, XRCC1, XRCC5, XRCC6, XRN2, YBX1, YBX3, YIPF1, YKT6, YTHDF2,
YWHAQ, ZC2HC1A, ZC3H15, ZC3H4, ZC3HAV1, ZCCHC3, ZDHHC17, ZFP91, ZMAT5, ZNF768, ZNF787, ZRANB2
